Organism: Homo sapiens
Source: Enrichr library DepMap CRISPR GeneDependency CellLines 2023
Set type: genes whose CRISPR knockout reduces the fitness of a cancer cell line
Resource: https://depmap.org/

Genes (486):
FAM234B, PC, TRIM9, FUBP1, IGF1R, DNAJB6, NDUFB8, CAD, GTF3C6, PSMG1, OGA, BAP1, ATP23, LIAS, CHKA, SNRPA, MYOG, WSB2, SCYL1, PYM1, UBR5, LST1, PRRC2A, UBE2T, UBE2R2,
MKRN1, HUS1, OLIG2, HSD17B12, CITED4, THAP3, CUL2, VPS16, RBM5, GPATCH1, RAB14, COG4, SLC25A51, MRPL58, NDUFA13, SCRN2, RBSN, RBM10, RABIF, FBLIM1, CENPX, B4GALT2, MIOS, ARHGEF5, DAXX,
WAC, CCND2, DDN, NFE2L3, CDK8, GLMN, COX6C, TNKS, VMA21, LSM12, FDFT1, HSF1, UBE2Q1, FOXO1, NDUFB11, PPIAL4G, TRIP4, CHCHD3, ZEB2, CTXN1, CEP135, OR8A1, GTSE1, PNKP, SLC35B2,
SIVA1, DDX1, TUBE1, BTAF1, SLC38A2, ATP6V0A1, UCN, TPRKB, BRCA2, ZFC3H1, NDUFB4, PHC1, SETD2, VPS8, DNAAF5, AKIRIN1, MSL1, POC1A, METTL1, NDE1, AMBRA1, RUNX2, TCERG1, CTAGE9, CKS2,
CYC1, GART, NISCH, LCE3A, ZNF317, RRAGA, EIF3L, PTMS, FBXW7, LTN1, GOLGA6B, ZDHHC11, NDUFV1, NFRKB, FBXO28, BRD1, FANCA, SLC25A37, SLC25A19, DPY30, TFAP2B, TGFBRAP1, KRTAP10-9, OR4C46, EXOC8,
ICE2, LDLR, WAPL, SUZ12, KLF16, GCN1, GLI1, STX4, TARBP1, IMPDH2, RAB10, SCG5, C1orf122, CARM1, RBM12, REV3L, PCYT2, TMEM242, SPMAP1, CS, ISYNA1, STAMBP, ARF1, CMIP, LARP1,
HYI, MYOD1, STEEP1, MCMBP, WDR4, QRICH1, RSRC2, PDHA1, PITRM1, PAX3, NXT1, LAMTOR4, SLC25A5, ZBTB18, NDUFAF4, ZFP36L2, PLEKHM1, PIK3R4, MICOS13, SETD5, APC, PPM1D, FAAP100, LLPH, DHX35,
HOXC5, KCTD10, EXOC2, DOLK, FOXF1, FANCF, RPRD2, NDUFA2, PPA2, CHRAC1, CRAMP1, TADA1, H2AC25, NF2, NPB, IRS1, HOXB3, TSPYL5, RANBP1, UMPS, ACTA1, RPS6KC1, APOC1, ZNF469, UQCC3,
ABHD15, KIF14, HDAC2, NSMCE1, BAZ1B, STN1, RAPH1, MED7, PLAA, MED15, EZH2, VPS45, OLA1, VPS54, ATXN2, COG2, CHD8, XPR1, CSH2, COX11, SREBF2, OR4N2, VPS4A, IRF2BP1, TIPRL,
TAS2R46, SOWAHC, SPICE1, EED, ASCC3, EMC6, ADSS2, ZNF143, STAT5A, FANCI, EEFSEC, TBL1XR1, SMARCAL1, EP300, EAF1, ATP6V0E1, CDK6, MIIP, SOX8, SNAP29, ANAPC13, STXBP3, MRPL14, FCHO2, MED19,
ATP1B3, PAXIP1, TYRO3, LIN54, KDM1A, COQ5, JMY, CCSAP, KRAS, TCF12, OR1E2, OR10A4, ELOF1, MYBL2, PPP4R3A, SSX5, PAPPA, MATN1, KIF18B, ZBTB7A, RPP25L, RAB11A, SP2, SLC30A9, MDH2,
NDUFA9, FANCD2, NDUFA8, FAM50A, TFPT, THRAP3, ATIC, THOC6, VPS29, DLL1, LRRC37A2, BCL11A, KRTAP4-8, CNOT11, RARS2, MED24, PSTK, BRD2, PTDSS1, DROSHA, KAT2A, BNIP3, TRIP13, WDR45B, INTS10,
MAST1, VDAC2, PHF12, SSBP3, ANKH, RAB5C, EPOP, PTAR1, TKT, TBC1D31, EMC4, FERMT2, PDSS2, CENPF, SPIC, OR2T27, MED25, CNOT9, TUBD1, PTBP1, GATAD2A, NFKBIA, PPIH, HTT, WRAP73,
AKR1B15, TAOK1, ATXN7L3, LIG1, ZRANB2, QKI, HORMAD1, RFWD3, MZT2A, C1orf74, RHOF, SEPSECS, POLE3, RICTOR, COASY, TOX4, UBE2S, LENG8, CAPN9, TEDC2, KIAA1143, NSMCE4A, EMC1, DICER1, SAP130,
FKBP1A, PTOV1, NR2C2AP, CNIH4, KIF22, EIF5B, PGLS, SMARCA4, TMX2, SUPT3H, DNAJA1, WDR48, ASNS, MBTPS2, FIRRM, ENTR1, KRT33A, HAPSTR1, CIT, DAZAP1, UBA6, KCTD5, MICOS10, RBM33, TPSAB1,
PDCD6IP, MSI2, MARCHF9, CCNT1, PNISR, PDSS1, KRTAP19-3, TRIP12, MDM2, MED10, CEP131, ATP5MC1, MARCHF5, KAT7, HNRNPA1, OR2T2, SLC25A1, PIK3CA, RANBP3, H3-4, OR2T35, NDUFV2, COG6, SPNS1, RELA,
RMI2, UBE2F, NASP, OR2T29, RPIA, DDA1, YWHAG, MEAF6, TXNRD1, POT1, OR6C6, SDHB, SEPHS2, RALGAPA1, SOCS6, PROCA1, TSC22D2, ANKRD17, STAG2, FOXK1, ZNF217, RIF1, SH3BP5L, SPAG5, TAFAZZIN,
NDUFA6, MMGT1, EGLN1, COQ2, TAF5L, TADA2B, FAF2, PPL, MEX3A, SLX4, MTF1, RILPL2, RNF123, COX4I1, INHBE, NCDN, SRD5A3, CPLANE2, ADNP, ARTN, CUX1, ATRX, CPAMD8, CACNB3, PXMP2,
SIGLEC11, PDHB, OR4K1, ADAT2, ATXN2L, PAGR1, MATR3, USP17L13, VPS53, RFC1, CCNC, KRTAP5-1, ANKRD52, BIRC6, ATP5ME, UCHL5, YTHDF2, FANCM, RTTN, FANCE, GLRX3, CRYGD, COPS9, RNASEH2C, ARPP19,
C1QTNF4, XYLT2, GSTM3, AP3S1, TSLIG3B, RNF7, PDCD5, FOXO3, SACK1C, KRTAP4-3, VCPIP1

Gene set: RhJT
